Organism: Drosophila melanogaster
Source: FlyBase phenotype annotations (phenotypic class, or the anatomical structure affected)

Genes whose perturbation gives this phenotype (1):
- spdo (sanpodo): spdo<K433> PMID:9550717; spdo<G104> PMID:9550717

Phenotype: abdominal 5 dorsal bipolar neuron dbp
Any abdominal dorsal bipolar neuron dbp (FBbt:00002442) that has its soma located in some larval abdominal segment 5 (FBbt:00001752).
Identifier: FBbt:00002447
Parent terms: is a larval abdominal 5 neuron; is a abdominal dorsal bipolar neuron dbp
